Curated Gene Ontology annotations of one organism
Evidence codes: IDA direct assay; ISS sequence or structural similarity

gluconate dehydratase activity (molecular function, GO:0047929)
- SEN1436 (D-galactonate dehydratase family member SEN1436): enables, IDA PMID:24697546

glycerol kinase activity (molecular function, GO:0004370)
- glpK (Glycerol kinase): enables, ISS

magnesium ion binding (molecular function, GO:0000287)
- cof (HMP-PP phosphatase): enables, ISS
- SEN1436: enables, IDA PMID:24697546

phosphatase activity (molecular function, GO:0016791)
- cof: enables, ISS

protein homodimerization activity (molecular function, GO:0042803)
- hemF (Oxygen-dependent coproporphyrinogen-III oxidase): enables, ISS

ribonucleoside triphosphate phosphatase activity (molecular function, GO:0017111)
- yjjX (Inosine/xanthosine triphosphatase): enables, ISS

ubiquitin-protein transferase activity (molecular function, GO:0004842)
- sopA (E3 ubiquitin-protein ligase SopA): enables, ISS

extracellular region (cellular component, GO:0005576)
- sopA: located in, ISS

carbohydrate catabolic process (biological process, GO:0016052)
- SEN1436: involved in, IDA PMID:24697546

glycerol metabolic process (biological process, GO:0006071)
- glpK: involved in, ISS

protein ubiquitination (biological process, GO:0016567)
- sopA: involved in, ISS

Organism: Salmonella enterica subsp. enterica serovar Enteritidis str. P125109
